rapadilino syndrome
Rattus norvegicus, Alliance of Genome Resources disease annotations

A syndrome that is characterized by radial ray defect, patellae hypoplasia, cleft palate, diarrhea, dislocated joints, limb malformations, long nose and normal intelligence, has material basis in homozygous or compound heterozygous mutation in the DNA helicase gene RECQL4 on chromosome 8q24.

Identifier: DOID:0050774
Synonyms: radial and patellar aplasia; radial and patellar hypoplasia
Parent terms: is a autosomal recessive disease; is a atrial heart septal defect; is a Rothmund-Thomson syndrome; is a Congenital Limb Deformities; is a Dwarfism
Evidence codes: IEA electronic annotation

Associated genes (1):
- Recql4 (RecQ like helicase 4): implicated via orthology, IEA based on RECQL4 (Hsa)
